# Anterior cingulate area, ventral part, layer 2/3

Organism: Mus musculus
Source: Enrichr library Allen Brain Atlas
Set type: genes expressed above or below the brain average in a brain structure
Resource: http://www.brain-map.org/

Up-regulated or higher (301):
Agbl3, Gpr146, Cdh11, R3hdml, Syngr1, Ube2d3, Cyb5r4, Ptchd1, Zkscan1, Eif2b5, Phf5a, Ric8a, Dvl1, Mga, Fabp3, Keap1, Piwil2, ZNF205, Or2ag1, Rbm45, Npc1l1, Chrna2, Uspl1, Cd36, Rxfp1,
Cdyl2, Far1, Trim21, Gfra2, Bank1, Wdr48, Nudt16, Lrrc15, Gng12, Plod2, C9ORF131, Hephl1, Rer1, Hipk3, Cdk2ap2, Dgcr8, Mrpl41, Smpd1, Klhl18, Marchf3, Ubap2, Boc, Prdm1, Actr8, Tarbp2,
Sulf2, Armc1, Terf1, TAS2R10, Psmb4, Smyd1, Cxadr, Ndst3, Atxn7l3b, Ss18, Snx25, Ctdp1, Mbip, Adck1, Ifrd1, Pm20d2, Klhl21, Syf2, Spock1, Tmem127, Epor, Chsy3, Synj2bp, Gdf5, Wipf2,
Decr2, Reg4, Rtf1, Brd1, Foxj2, Sft2d1, KIAA2026, Mylk3, Grk5, Gpr19, Afap1l1, Ppwd1, Rbbp6, Rack1, Nipsnap2, Cacnb4, C9ORF171, Zfp365, Ly9, Treml1, Morn1, Anks6, Aco1, Dok7, Tra2b,
Satb2, Mcoln1, Fosb, Psd3, Dusp6, Dand5, Usp15, Sirpb1a, Nr1h4, H2ac15, Ube4a, Nmrk2, Cdh12, Susd2, Crebbp, Efna4, Msl3, Osr2, Pla2g6, Ldb2, Trak2, Polr2f, Nop58, Plk4, Trib1,
Nlgn1, Lamc2, Cd72, Cog3, Yy1, Gtpbp4, Dusp7, Usf1, Gtf2h3, Rab26, Gnl2, Bltp3b, Cdk2, Becn1, Srpx, Yipf1, Morn4, Serpina12, Cd3g, Hip1r, Fubp3, Myo1h, Rnpep, Tjap1, Tulp3,
Ncoa5, Zmynd15, Dennd1a, Prpsap2, Evi5, Ltk, Pgam1, Asnsd1, Nhp2, Arl14, Cdipt, Ppara, Gucy1a1, Bbs1, Ppp6c, Prdm6, Nfrkb, Pmpca, Farp1, Cd2ap, St6gal2, Abcb6, Sgtb, Fer, Fhod3,
Slc3a2, Ppm1n, Kcnq5, Wipi2, Igsf9b, Tbpl2, Il10, Atl1, Trim32, B3galt1, Slc35a5, Mettl1, Lama4, Slc71a2, Kat14, Nhlh1, Tm4sf20, Ephb6, Frat1, Ints8, Slc30a5, Gopc, Vps4b, Nudt18, Pnpla5,
Gadl1, Grm2, Adra1d, C17ORF50, Dnaaf5, Bak1, Wbp2, Ncbp2, Zfp473, Higd1c, Frmpd4, C1d, Dkk3, Cort, Bsdc1, Tnfaip2, Spag5, Asb1, Amt, Eif2s2, Maf1, L3mbtl4, Pim3, Tbc1d24, Csrnp3,
Nckap1, Trmt1, Crkl, Tpd52, Fbxo11, Ndufc2, Nfix, Armc2, Slc15a4, Hspbp1, Plpp7, RSPH3, Frem2, Pmepa1, Cdk13, S100a6, Btn2a2, Camk1g, Wbp1, Psmb6, Sowahb, Spred1, Mgat4b, Slc11a1, Gc,
Fcer1a, Creg2, Csmd1, Ube2d1, Tox, Mtmr12, Clcn2, Sec61g, Dedd, Serinc4, Pak1ip1, Zmym2, Grm3, Vapa, Sec24c, Spg7, Ddx3y, Gbx1, Ankrd39, Eif2s1, Ptprk, Tbk1, Tfr2, Sec61a2, Rbm18,
Nos3, Ppid, Gja4, Fgf4, Hivep1, C2ORF72, Ikzf3, Psme4, Tmem64, Csn2, Rnf186, Sqle, Pbld1, Eef1d, Ralgapb, Slc25a29, Wdr45, Mtmr6, Hcfc2, Strn3, C12ORF50, Usp37, Psmc2, Mrps34, Chn1,
Stx7

Down-regulated or lower (300):
Abcd4, Acads, Adamtsl4, Adgrg2, Adgrv1, Aga, Aif1l, Aifm2, Alkbh5, Als2cl, Aoah, Ap4b1, Arhgap22, Arhgap24, Arl9, Arpc2, Atf3, Atp8b3, Atpaf2, B9d2, Baz2b, Bcl7c, Birc7, Brs3, C10ORF76,
C12ORF29, C14ORF37, C1ORF100, C1ORF116, C1ql4, C3, C3ORF20, C6ORF211, C7ORF34, C8ORF82, Ca14, Cachd1, Capn9, Cpb1, Card9, Carns1, Ccdc137, Cd209a, Cd226, Cd70, Cd8b1, Cdc45, Cdc7, Cdh1, Cdhr1,
Ceacam1, Chdh, Ciao1, Cited1, Cldn10, Cndp2, Cnpy1, Cox6b2, Cpa1, Cpvl, Crtap, Ctbs, Cyp26a1, Cyp2s1, Cysltr1, Dach1, Dach2, Dbf4, Dbi, Dcdc2a, Dhrs9, Dis3l, Dmc1, Dmrt3, Dnlz,
Dpf3, Dppa5a, Dse, Dtx3l, Eaf1, Ece2, Ecel1, Eml6, Eps15l1, Esco2, Esrp2, Etfrf1, Evx2, F2r, Fam178b, Fam199x, Fasl, Fbln1, Fbln5, Fgb, Fgd5, Fgl2, Fkbp14, Foxj3, Fshb,
Gal3st4, Galr1, Gas2, Gdpd2, Ghsr, Gins4, Gja3, Gja8, Gmip, Gmnn, Gpld1, Gpx1, Greb1, Hc, Hipk4, Hoxc11, Hs3st3a1, Hsd11b2, Hsd3b2, Hyal2, Hydin, Ifng, Igf2bp2, Igf2bp3, Il6st,
Immp2l, Inpp4b, Irgm1, Jaml, Kank4, Kcna7, Kif26b, Kifc1, Klhl15, Krt13, Lama1, Lgals8, Lhx4, Lig1, Lim2, Lin28a, Lipa, Lipi, LOC100652824, Lrch4, Lrrc52, Ltbp3, Gckr, Marchf2, Mcf2,
Mdk, Med31, Mettl6, Mex3a, MGC50722, Micos10, Mmp19, Mrgprf, Mrps12, Ms4a5, Mtf1, Mthfd2, Mtus1, Mucl3, Mybph, Myh14, Nat1, Nck1, Ndst4, Neu2, Nhlh2, Nif3l1, Nlrx1, Notch3, Npffr2,
Nts, Nudt21, Nutf2, Nxph4, Oaz2, OR51T1, Orc3, P2ry2, Pappa, Parp16, Pctp, Pdzk1ip1, Peg10, Peli3, Pglyrp1, Pglyrp2, Phkb, Pik3r4, Pkp1, Pla2g7, Plekhb1, Plscr5, Pnpla3, Pou2af1, Ppcs,
Pkd2, Prmt7, Prokr2, Prr11, Prr5l, Prrg4, Pskh1, Psmd10, Ptafr, Ptgir, Ptgis, Pts, Rabep2, Rassf9, Rbm47, Rbm8a, Rbms3, Rgs1, Rhbdf2, Rnase6, Rpl35a, Rpl37, Rps13, S100a9, S1pr2,
Sall1, Sash3, Scara5, Scel, Serpina5, Serpina9, Shkbp1, Skap1, Slc12a4, Slc16a14, Slc17a3, Slc26a6, Slc29a1, Slc41a3, Slc45a3, Slc6a9, Slc7a6os, Slfnl1, Slitrk6, Sncg, Sox21, Spink5, Spns3, Spon2, Spp2,
Spry1, Ssbp1, Stard9, Stat5b, Tacr3, Tapbp, Tas2r139, Tbrg4, Tbx19, Tex101, Tfap2b, Tfap4, Tgfbr3, Tgif1, Thsd1, Timm50, Tll1, Tln2, Tmc3, Tmc5, Tmem120b, Tmem150b, Tmem167, Tmem37, Tnk1,
Topbp1, Trh, Trim55, Triobp, Ttc24, Ttll3, Txk, Txnl4a, Tyw1, Ube2f, Ube2r2, Ublcp1, Usp26, Uts2r, Vat1, Vwa1, Wdr18, Wnt4, Zdhhc12, Zfp202, Zfp92, ZNF174, ZNF35, Znhit6, Zzef1
